Regulon: bHLH80 binding targets
Species: Arabidopsis thaliana
Database: Plant Cistrome DAP-seq (O'Malley et al. 2016)
Family: bHLH
GEO sample: GSM1925767
Assay: DAP-seq on PCR-amplified, unmethylated leaf genomic DNA
Peaks: 1322
Target rule: peak summit from 1,000 bp upstream to 200 bp downstream of the gene start

Genes with a peak near their start (337):
AT3G11530, AT4G11040, AT5G20790, AT5G01010, AT3G19400, AT2G42060, FZR2, AT2G14635, TET10, AT1G63340, ACD32.1, AT3G41762, EIN4, OPT6, AT5G14120, AT4G26240, AT3G41979, AT5G18255, IBM1, AT2G01023, KAT1, AT1G11700, SHN1, emb1067, AT2G21350,
AT3G49080, AT3G05975, AT2G27410, AT5G41774, AT1G76700, AT4G32760, AT3G60805, AT1G10390, TAPX, LCR1, PUM24, AT4G05494, LHCB4.2, AT2G41473, AT2G17525, AT5G06630, AT2G41840, AT5G55690, CYP71A12, RDUF2, AT5G55460, RGXT2, AT4G28290, AT1G02890, CRD1,
ITPK1, ATCHX1, AT1G06470, AT5G38570, TPPD, AT4G12580, AT5G61680, IMPA-5, AT5G40090, AT3G21460, MIR416, AT2G08986, BCA4, AT1G26730, BGAL17, SD1-29, AT2G01755, AT1G73900, HMA1, AT4G34272, AT3G24600, GGT2, MC2, AT4G34810, AT5G41780,
AT2G38465, BUG22, EMB1303, AT4G30640, GPAT1, AT2G19210, AT4G08455, AT3G60318, BBX28, AT5G14150, AT3G09570, AT5G38010, OCT3, AT3G60290, AT4G18820, AT3G52950, HB22, AT2G34080, GAUT12, AT4G16190, AT3G19120, AT5G05450, AT5G50020, AT5G39080, rps15ab,
eIFiso4G1, AT5G03360, AT1G22570, AT1G10400, ERF73, PIF7, SRS2, AHG2, AT5G03350, AT3G58000, AT3G55550, AT2G01020, AS2, AT1G77480, NRAMP6, AT3G20350, AT4G15096, AT1G24010, RALF23, AT5G04780, AT3G07140, CHX6A, AT5G40100, ALIS5, ERD15,
AT5G26220, AT2G42190, AT1G66440, AT5G03500, AT3G58890, AT5G59680, TOZ, AT2G39445, ATTRX4, AT2G19050, AT5G35732, AT4G07666, AT3G05910, AT5G19340, AT2G04795, JAL22, AT4G21880, AT4G12640, AT1G20550, AT1G29420, CYP705A18, AT5G58540, AT5G52740, WDR55, CRK30,
ABCB21, AT2G32580, AT5G13940, ACL, AT5G55510, PHT1;9, AT5G22160, AT5G17080, AT2G05915, AT3G25099, AT1G66940, AT2G10340, ORC1B, AT5G11980, NAC045, Fes1B, AT1G50575, SULTR4;1, AT3G52530, AT4G24440, AT4G38825, AT4G16180, CYP81F2, APK4, TSD2,
BRH1, AT5G46780, AT4G31136, AT3G47560, AT5G14110, AT2G32320, AT1G48560, HEME2, AT5G10780, PUB38, THAS1, LINC3, AT4G36150, AT4G34280, ABIL1, ATHB54, AT3G20030, AT2G01300, HSC70-1, AT3G52941, AT2G46640, AT1G51805, AT1G09200, AT2G34950, AT4G20920,
AT1G29090, MBD10, AT2G14060, UBQ7, AT1G73240, AT3G13140, CRK1, PYL3, AT5G42760, CPL3, AT4G36648, NAC101, DPA, PCK1, AT2G29290, AT3G12320, VPS26B, AT3G13760, AT2G16586, AT5G23510, AT4G24015, AT4G19630, AT2G43261, AT1G16916, AT2G02660,
HSP81-2, ckl10, AT5G54720, SAG21, PBC2, AT1G72416, CGR3, SNAP33, HA8, AT5G15845, AT5G60400, AT2G18193, AT5G47600, AT2G18910, AT5G45410, AT1G77670, SPY, AT5G54880, AT5G56730, AT5G11990, AT3G53550, AT3G42630, STL2P, FdC1, AT5G14910,
AT5G20670, AT4G18540, AT5G03837, AT1G51550, AT1G19740, AT5G25415, ARP4A, AT4G37445, AT3G58880, PYL5, AT2G47560, AT3G30705, AT3G13672, AT1G15180, AT4G40000, BCDH BETA1, AT2G04046, AT3G51190, AT1G32910, AT1G48640, AT5G63180, AT4G31130, AT5G52790, AT4G04953, GolS6,
AT5G52840, CO, AT1G80980, AT4G27250, SBT4.12, AT3G22290, AT5G42092, AHP4, FK, AT4G05080, AT7SL-1, AT5G11680, AT5G62800, FLA12, WAK2, AT4G32750, AT1G55440, AT5G06670, ABCI18, ZAC, AT3G09750, AT1G72900, PBP1, AGL101, SSI2,
BOR5, AT1G80990, IP5PII, PLSP1, AT3G15750, AT5G10340, AT5G03890, AT2G34020, HVA22A, AT4G21870, AT5G57567, AT4G15990, AT5G19860, AT3G22160, AT2G42180, AT1G80290, MIR391, AT1G50580, AT4G27280, AT1G71430, NAC024, UMAMIT10, AT4G34270, RNR1, GDH1,
CYP77A5P, CESA10, AT1G02420, AT2G01010, AT3G47980, AT2G45100, CAX4, AT5G20190, AT5G59350, AT3G07600, AT2G01021, AT3G47890
